Fli1 (Fli1 proto-oncogene, ETS transcription factor) (part 3 of 5)
Mus musculus, TFLink, small- and large-scale evidence

Targets, continued:
Fam133b, Ms4a1, Gab3, Naxd, Plekha5, Adgrl3, Snip1, Mideas, Or8g22, Radx, Tcp1, Rccd1, Purg, Itih1, Scrt1, Camsap3, Usp27x, Ada, Zscan26, Get4, Mtus2, Arid1b, Lactb, Fbxl5, Gulp1,
Smim30, Dnase1l3, Ice2, Mrpl49, Lrrc40, Atp10d, Ufd1, Irf9, Or8d1, 5730596B20Rik, Adarb1, Lamtor4, Ngp, Mbp, Gpat4, Nup93, Ero1a, Plekhm3, Atp6v1a, Ubxn2b, Necab2, Oip5, Oas1b, Pds5b, Slco1b2,
Mest, Cpne4, Cenpt, Fv1, Eva1c, Strbp, Clptm1, Tmem101, Pde8a, Usp49, S100a2, Dnajc16, Sdr16c6, Mapre3, Or51ag1, Mtln, Habp4, N4bp2, Ifit1bl1, Myl10, Slc39a14, Ifna16, Pdk2, Tmc7, Gpr142,
Chil3, Pmpca, Fgf8, Cage1, Csrp1, Pkn2, Vps9d1, Rorc, Icam2, Oaf, Slc34a3, Tex30, Acvr2b, Cadps2, Ccndbp1, Ctso, Ptgir, Ptger2, Epb41l4a, Dnaaf5, Hacd1, Gnl1, Trpc2, Krt86, Cd300c,
Timp1, Slc7a10, Rplp0, Tspan4, Ndel1, Pard6b, Zbtb44, Spmip6, Asb16, Trim46, Uqcr11, Sipa1, Tgif1, Tubgcp5, Pfkfb4, Oprm1, Rrp12, Tmco1, Apmap, Vav3, Atp8b3, Foxp1, Ppp1r15a, Ccr10, Nelfcd,
Ing1, Cenpw, Mboat1, Fiz1, Il1rn, Mbd5, Gm15557, Pgbd1, Mff, Atp5f1a, Ttll5, Gm11146, Rasgrf1, Podn, Rgs1, Ddx31, Tcta, Zfp474, Nphp1, Man2b2, Rbp4, Ptpn21, Nceh1, Ptprs, Capn9,
4930404H24Rik, Ect2, Neb, Pepf, Scara5, Nkx2-2, Cog4, Lig3, Ptgis, Sephs1, Ppp1r21, Tmem43, Pira13, Cxxc5, Fhip1b, Nrk, Odad4, St8sia2, Ppy, Ccdc62, Or7g25, Il12b, Fbxo25, Sirpb1b, Ccdc85c,
Afap1, Sgsm2, Eif2s2, Yap1, Ampd2, Phc3, Pdlim4, Or1o3, Cept1, Jrk, Jak3, Ercc6, Frmpd4, Slc37a1, Rpl24, Golgb1, Gm5082, Stat5a, Elfn1, Tbccd1, Megf9, Maged2, Sfrp4, Atrn, Pcid2,
Hspg2, Ptchd1as, Cs, Tle1, Sds, Akain1, Slfn14, Gm5431, Resp18, Scyl1, Fars2, A3galt2, Yy2, Hscb, Smim33, Stxbp2, Utp3, Ngef, Coq5, Kcnk5, Pwwp3b, Pllp, Itgb4, Ttc39d, Abca8a,
Gm9996, Ubr1, Ccdc85b, Dennd5b, Bcl2l14, Rassf10, Sstr3, Sdc3, Mkks, Rreb1, Hrct1, Lox, Mmp2, Stmn3, Fchsd1, Zfp398, Ctns, Cdk19, Ccdc22, Tubgcp6, Smim3, Pla2g2e, Ptprn2, Fignl2, Necab3,
St6galnac2, Orai3, Hid1, Cpt1c, Atg13, Zbed3, Sox21, Cebpe, Slc35a4, Nat9, Trarg1, Dach2, Uspl1, Prss28, Stx1a, Syne4, Cenpl, Sacm1l, Itgal, Cyth4, Pycr3, Adora2b, Ctsb, Atxn2l, Cst7,
Scn5a, Zfp688, Ttc24, Bckdha, Kpna7, Cfap46, Oc90, Stx8, Kcnab2, Mast4, Cmtm2b, Arrb2, Rasl11a, Or9a7, Nfyb, Iqcb1, P2rx7, Hccs, Hspa4, Spaar, Gata6, Serpinb8, Ctif, Chd7, Cutc,
Treml6, Polr2e, Bambi, Napepld, Smim22, Brinp1, Epb41l1, Csrnp1, B230104I21Rik, Mical3, Col17a1, Nckap1l, H2-T5, Gin1, Tsen2, Steap1, Sorbs1, Ppdpf, Krtap4-25, Akap10, Card9, Syde1, Or13j1, Nars2, Krtap10-27,
Dthd1, Itsn1, Slc5a3, Notch3, Zhx1, Myl6, Rnf14, Timm21, Ppm1k, Sort1, Or13c25, Wrnip1, Rnf41, Actr10, Apc, Dnajb6, Mmgt2, Ankfn1, B4galnt3, Mrrf, Gm11541, Lnpep, Glyat, Hyls1, Pgs1,
Mfge8, Dnaaf19, Pgp, Gorasp1, Limk1, Pbx4, Zc3h3, Tsfm, Fbxl19, Cpap, Nxpe2, Bahcc1, Esp34, Cyb561d2, Blvra, Pcdh20, Duoxa1, Agpat1, Ciao2b, Zfp825, Il6ra, Adamts20, Rell2, Gm3646, Abcc1,
Spef1l, Prr36, C2cd3, Ppp2r2d, Zdhhc24, Chst1, Endov, St3gal2, Abcg3, Hmgcll1, Macf1, Gm10717, Nucleolin, Eefsec, Rnf139, Slc16a11, Git2, Dusp13, Sectm1b, Sphk1, Tubb6, Clcf1, Rasgrp4, Pcca, Gtf2h4,
Pds5a, Vmn1r200, Egln2, Selenoh, Ifitm5, Tmem185a, Slc25a39, Cox19, Kcng1, Il12rb2, Cep290, Pop4, Anapc5, Prcc, B230307C23Rik, Cdc42se2, Ywhae, Tnfsf18, Aplnr, Bnip3l, Zdhhc16, Xkr4, Magi1, Cyp2d40, Copa,
BC034090, Krtap15-1, Spast, Fgfr2, Mtr, Gsta3, Srf, Qrich1, Trpm3, Isoc1, Nploc4, Rnf2, Ttf1, Ube2s, Gpr68, Gvin1, Irak4, Scand1, Stau1, Gm42688, Nudt18, Aldh3b1, Tmem126a, AA986860, Mtus1,
Frk, Ptpn23, Hars2, Samtor, Slc26a11, Spata3, Rmdn1, B3galt1, Dnase1, Amfr, Stk3, Ube2w, Uqcc6, Pnmt, Eif1b, Bok, Tlcd3b, 4930522L14Rik, Cst12, Mrps18b, Metrnl, Ctsl, Dnai2, Sucla2, Ppp1r12a,
Txndc12, Spo11, Garnl3, Gm4707, 1700029H14Rik, Pex5, Gpr45, Cryba4, Lrrc32, Hnrnpc, Xaf1, Ilf2, Amy1, Wbp1l, Cacng2, Vcan, Acvr1, Copz2, Lmf2, Nr3c2, Atp6v0a1, Tbc1d30, Men1, Ncaph, Ift43,
Bola2, Sertad3, Lrrtm3, Psmb10, Hmg20b, Dusp26, Ncln, Dnajb14, Bltp3a, Cdc45, Mios, Tmcc1, Appl1, Arsb, Vangl1, Tmem210, Mbtps1, Speg, Moxd1, Zfp251, Fam241b, Zfp493, Erlin1, Pou6f2, Ndufa11,
Naa40, Bcas1, Ift70b, Asrgl1, Vcpkmt, Hoxa1, Nufip2, Or13c7, Ppwd1, Tor1aip1, Cdip1, Lrtm1, Dlk2, Entpd3, Kcnd3, Pdzd8, Pigr, Wdr7, Niban2, Spmip1, Lin52, Hspa8, Hmx2, Tmem208, Smg9,
Zswim8, Sde2, Tbk1, Tsc22d3, Bud13, Cenpo, Arfgap2, Baz2a, Tfip11, Rpe, Adam26b, Cux1, Mynn, Smad1, Prr29, Nlrc4, Slc35d3, Rfxank, Cntnap5b, Clpx, Foxp4, Entrep1, Ttll13, Or8b35, Rpl23a,
Igfbp6, Urb2, Rab1a, Trappc2l, Gls, Wdr44, Ube2u, Tmed6, Sec16a, Pak1, Hexim1, Msh4, Ctsg, Plk1, Lrrc59, Gch1, Rsrp1, Prdx6, B4galnt4, H2-Q10, Ift81, Slc66a1, Pah, Lrmda, Scml2,
Trcg1, Met, Impdh1, Wdr73, Prpf38b, Edc3, Ofcc1, Flnc, Clec4a3, Hoxd8, Ercc6l2, Lsg1, Nuggc, Ppil1, Tdrd7, Zfp521, Arfgap1, Gm10604, Naprt, Fas, C1galt1c1, Thap12, Ica1, Usp38, Cask,
Smyd3, Rab43, Tapbpl, Ddx47, Spdya, Pkmyt1, Zfp938, Mapk6, Inka2, Fibcd1, Crb2, Mtnd1, Acox2, Zfr2, Epo, Cenpe, Rpp14, Cyp3a11, Pot1a, Arap1, Stk38, Fzd1, Ep300, Mx1, Ercc4,
Cd27, Pigv, Pkhd1, Yrdc, Prss59, Zfp668, Rpn1, Sec62, Glrb, Igkv7-33, Or6c3, Stmnd1, Klrb1a, Cks2, Tpbg, Tfam, Xtbd1, Vps26c, Hibadh, Ccar2, Vmn1r43, Paqr8, Abca7, Ar, Gm49342,
Phyhip, Hepacam2, Sat1, Tab2, Myh11, Spata32, Cited1, Naa16, Mllt3, Zfp963, Ggct, Sharpin, Muc6, Rdh10, Sgk2, Hsph1, Scaf1, Ccnt2, Paqr5, Gps1, Slc35f3, Atp5po, Chtop, Gli2, Afdn,
Rhobtb2, Dctn5, Gm614, Fuom, Atp4b, Upp2, Capns2, Eif4enif1, Snx8, Reep4, Trim2, Eif3k, Rfc5, Tomm20, Snapc2, Exosc10, Cenpm, Fis1, Lilra6, Mtss1, Nt5c2, Scgb1b30, Med25, Tars3, Runx3,
Gprasp2, Prkca, Akr1c13, Ttk, Tmem68, Stk17b, Pgm2l1, Csgalnact2, Pdxp, Tsga10, Gpr174, Rab11fip2, Ints6l, Cep55, Bfsp1, Myb, N4bp2l2, Adam15, Twf2, Wdr38, Trim66, Trub2, Ccdc6, Ndufs3, Tdrd6,
Acss2, BC051019, Ift172, Apoh, Abcd4, Mgst1, Rad51, Msrb3, Nherf2, Srrt, Elf1, Espn, Thbs3, Cirbp, Rragd, Eri2, A730061H03Rik, Il4i1, Defb12, Gm28043, Slitrk2, Cachd1, Zfp106, Sema4c, Lamc1,
Ulk2, Tzmp1, Ttll12, Wdhd1, Fzd9, Fat4, Bola1, Kyat3, Fbxo45, Spx, Zswim2, Slc25a45, Fbh1, Usp18, Hpf1, Cnih1, Ube2a, Pten, Ptges3, Atp6v1g1, Sertad1, Cyp46a1, Il23a, Phf19, Ly6c2,
Itgam, Nelfe, Aplp1, Tnfaip8l2, Klf4, Itpk1, Gm10684, Nppa, Etaa1, Apbb1, Hif1a, Spata45, Myo5b, Plin1, Ankrd60, Dock2, Irf2bpl, Chid1, Limd2, Taok1, Gm8369, Col4a6, Abhd17a, Cyb561d1, Hoxc9,
Ppp1r13b, Atad1, Clock, Nab1, Zfp710, Kat2b, Ap5z1, Phactr1, Psmd2, Osbpl10, Tfpt, Nsun6, Trp53, Clcn5, Dlg3, Or6d14, Dkk4, Cryaa, Top1, Dse, Brd4, Or14c40, Lamtor2, Apon, Otog,
Oxnad1, C1ql1, Mtrr, Cog6, Rala, Cfap119, Man2c1, Oprd1, Map3k20, Pfdn2, Golph3l, Klhl11, Capzb, Slc23a2, Myo19, Syngr2, Dab2ip, Trgv3, Hebp1, Ddb2, Miga2, Cyp2u1, 1700001O22Rik, Best2, Zfp438,
Snx15, Chchd1, Efcab8, Vmn1r87, Eif4g1, Sf3a3, Irf2bp1, Trim3, Saxo4, Ano4, Cog3, Wbp2, 4930507D05Rik, Stx11, Tyw1, Klrb1c, Trim41, Piezo2, Ngdn, Ctsf, Tcerg1l, Ubxn4, Taf7, Mpp4, Tmem168,
Tnrc6b, Atp6v1g2, Ctnnal1, Gm21976, Mgrn1, Tal2, Slc12a1, Zfp672, Ippk, Klf9, Zmym3, Ints6, Foxa3, Adprhl1, Gsk3a, Dus2, Iah1, Cxxc1, Lmtk2, Ppm1l, Arhgap33, Slco5a1, Mybpc1, Tmem258, Mapk4,
Plch2, Ube2v2, Cecr2, Or10ac1, Slc1a6, Gpr34, Stk33, Spz1, Tram1l1, Cnn1, Topaz1, Ctsd, Crip1, Lrriq3, Sema4f, Eif3e, Prmt7, Hoxa3, Setd2, Mapkap1, Acadsb, Rbm26, Ttc9, Actr8, 4930564D02Rik,
Pkn3, Nfxl1, Zc3h12b, Ddx46, Cyct, Mtfp1, Tifa, Dhx40, Arhgap19, Zik1, Ap2a1, Or8g34, Mtarc2, Platr25, Cul5, Csn1s2a, Mks1, Hip1, Itih2, Cpne1, Atp6ap2, Igsf21, Gm3739, Adar, Rph3al,
Vil1, Adamtsl3, Lrpap1, Pkd1l3, Poglut3, A730015C16Rik, Nutm1, Usf3, Npas2, Sgcb, Npm1, Lars2, Gcm2, Ccdc121rt3, Hsd11b2, H2bc21, Letm2, Alkbh3, Dock3, Sdcbp, Timm10, Txndc5, Pbx1, Tfb2m, Kcns2,
Baalc, Irf7, Fam117a, Adam12, Trappc10, Tmem97, Jdp2, Tectb, Hgfac, Wee1, Csnk2b, Gart, Hnrnpa3, Ptgr3, Cerk, Enpp1, Tacr1, Morc3, Tmc1, Dync2h1, Cacna1b, Bcl2l13, Ocel1, Osm, Usp9x,
Slc7a7, Itpkc, Exd1, Prkra, Golt1a, Ccdc9, Chsy1, Lrg1, Scaf4, Guca2b, Kcnk6, Ogfod3, Tada1, Tbxas1, Cfap184, Slc17a2, Itga2b, Slc10a7, Cers5, Or12d16-ps1, Sema6d, 4933428G20Rik, Ccna1, Thop1, H2bc1,
Cep170, Ptdss1, Col22a1, Tubgcp4, Tmem130, Drd2, Mylk4, Tra2b, Cacna1i, Raly, Prelid1, Snx22, Rem1, Spopl, Cox6a1, Ttc8, Sox6, Amz2, Zgpat, Bptf, Itgb2l, Hmgn2, Dnmt3l, Nme6, Ago3,
Zfp639, Cenatac, Cnst, Mif4gd, Plcb2, Zbtb39, Klc2, Six6, Tmeff1, Luc7l3, Esr1, Brf2, Rhno1, Knop1, Lsm6, Nedd4, Gng5, Timm9, Mnd1, Wnt9b, Cyp2j9, 1500011B03Rik, Cntnap4, Ncapd2, Plekha8,
Arhgap20, Ryk, Nfic, Saal1, Zfp592, Prkn, Eif4ebp1, Mrpl42, Manea, Pcdhga4, Vps72, Ppp3cc, Rnd3, Zbtb21, Prss23, Ybx3, Gstm2, Pf4, Aatf, Dysf, Vps51, Or52i2, Nipsnap3b, Nanos1, Mst1r,
Slc3a2, Stoml2, Camk1g, Abhd3, Abcd3, Dll3, Ptprg, Btnl2, Espl1, Sec23a, Cebpa, Madd, Ercc6l, Ranbp9, Drc3, Champ1, Dexi, Nfe2l1, Or8s5, Mmp1a, Neurl3, Ccl5, Cmtm3, Abhd18, Vasp,
Rsu1, Tceal3, Knstrn, Ifrd2, Ccnd2, Retreg1, Srgap1, Rims3, Ighv6-4, Hgf, Spin4, Meis3, Mafb, Zfp236, Bltp1, Pi16, Aacs, Polr2d, Nfat5, Ece2, Ltf, Zfp593, Luc7l2, Sycn, Bhlhe41,
Gm10392, Rbms3, Furin, Gramd2a, Kcna3, Dele1, Zc3h7b, Pilra, Brpf3, Lrrc56, Irf1, Srsf2, Mcts1, Aim2, Pold3, Gem, Rgs20, Ogfrl1, Zfp235, Cog2, Kcnmb2, Adck1, Rbis, Nnt, Slc41a1,
Hcst, Bcam, Sidt1, Mlh3, Rbm18, Hacl2, Cebpz, Glra1, Vkorc1, Adgrl2, Akt2, Trim30b, Plekhj1, Spa17, Nhlrc1, Timm44, Cog8, Btnl4, Trio, Gpank1, St6galnac4, Tep1, Sgtb, Gm10912, Pts,
Ceacam1, Map7, Olfm1, Clec4e, Hcfc1, 1700028J19Rik, Map3k4, Sema5a, Hmgn1, Gm4792, Rnf214, Ppp2r5d, Ttc3, Peds1, Kctd18, Kmt2b, Slc19a2, Fam98a, Scg3, Slitrk4, Msto1, Or13a18, Vps35l, Unc13b, Ltk,
Acsf3, Spsb1, Pdgfa, Prss52, Pcif1, Myof, Zfp87, Denr, Spag8, Fgd1, Ppt2, Tsr1, Cntnap1, Igkv6-14, Fbxw11, Vps13b, Ssbp3, Spag4, Klc3, Lama5, Tlnrd1, Gipc2, Nod2, Ndufv2, Lpcat2,
4930432M17Rik, Herc3, Sycp3, Ddx55, Rap1gap, Gngt1, Syne1, Rpusd3, Il12a, Itgae, Zkscan2, Hnrnpab, Cnot7, Triobp, Msl1, Ifitm10, Phactr3, Pirt, Tspan31, Elovl5, Lyzl6, Ighv1-39, Rnaset2a, Rps6, Myh1,
Syngr3, Ptcd3, Tcf3, Dusp18, Cyp20a1, Hspa1l, Col5a2, Armcx1, Slc2a7, Dera, Tmed7, Rpl26, Prdx1, Pxmp2, Ankrd13a, Evi5l, Psmg3, Cntnap5c, Efhd1, Wasf1, Neu4, Dpm3, Tmem8b, Lamtor5, St13,
Muc17, Cacnb3, Cxcr2, Hydin, Mob3a, Cmtr2, Gpi1, Sgcg, Ighv2-9, Cdk20, Zfp146, Nqo2, D630039A03Rik, Ap3m2, Vps37a, Sulf1, Stx12, Hoxa4, Rpp40, Chchd6, Lgals12, Uqcrb, Nbn, H2ac22, Kidins220,
Bmi1, Iglc1, Uaca, Szt2, Rara, Lpar3, Spata31d1e, Add2, Slc6a19, Fam151a, Dok3, Glo1, Gm11627, Cstad, Spata31d1a, Zfp174, Nprl3, Fyco1, Prkag3, Avil, Rbm39, Smurf1, Drosha, Trbv1, Acly,
Cyp51, Dnajb1, Il6st, Aldh2, Csnk1a1, Arhgef15, Sdsl, Cd209a, Kctd5, Noxo1, Marcksl1, Myh7, Arhgap45, Insl3, Bcl7c, Gm10509, Map2k4, Tamalin, Xpr1, Cep76, A1cf, Fam89b, Uqcc2, Slc26a5, Atp1b1,
Asb10, Ift22, Tm2d2, 5730522E02Rik, Usp34, Cpeb3, Ppp1r1c, Lcn9, Scap, Intu, Moap1, Itga11, Kpna2, H2bc14, Gprin1, Get3, Tg, Cyhr1, Ncbp2, Lrrc75a, Myo5a, Cx3cl1, Ankrd1, Oacyl, Glul,
Gpr149, Astl, Mycn, Golga3, Fabp4, Pdzrn3, Nt5c3b, Atpsckmt, F12, Agfg2, Cttnbp2, Wdr26, Rpap1, Paox, Suz12, Prrx2, Eng, Cdc34b, Itprid1, Dot1l, Unkl, Serpinb6d, Ctnna1, Ankrd6, Egln1,
Piwil4, Ctf2, Nppb, B4galt4, H2-M2, Slc29a3, Hmgn3, Eif6, Pabir2, Med7, Slc30a1, Dtd1, Tmem41a, Aph1a, Tecpr1, Hmx3, Polr2h, Tagln3, Pou5f1, L3mbtl1, Gtf2ird1, Ncstn, Me3, Dbp, Galnt5,
Irf2, Dtd2, Strn4, Cda, Abcd2, Armc9, Rnf187, Gm20696, Gcsh, Dhcr7, Gpat3, Inpp4a, Maml3, Or8g55, Nfasc, Slc24a3, Srrm3, Cep295nl, Ncbp2as2, Eci1, Pbk, Stt3a, Zfp148, Tdrd1, F11r,
Ifi207, Sdf2l1, Ubn2, Vmn1r45, Cd93, Ppp2r5c, Slurp2, Chp1, Bace1, Dip2b, Pou4f1, Sec23ip, Gm13539, Trim71, Rab15, D2hgdh, Inpp5j, Hic1, Noct, Tmcc2, Med9, Smpd5, Vti1b, Slc25a14, Prune2,
Yipf4, Mdk, Mad2l1, Tgfb3, Dok4, Gnb1, Slc23a4, Tpsab1, Myl6b, Slc10a3, Epn2, Cdk4, Cbfa2t3, Celf3, Max, Pkib, Foxo3, Mtif2, Nup107, Aldh7a1, Lypla1, Tom1l1, Cox6c, Anp32a, Foxs1,
Mybbp1a, Vtcn1, Plxnd1, Pla2g10, Zfp788, Itga1, Med24, Gjc1, Trps1, Scrn2, Cfap61, Rtl6, Csta3, Pgrmc1, Trpm2, Parm1, Rab42, Adgra3, Sh3pxd2b, Runx2, Fam174b, Harbi1, Il1r2, Flii, Nsun2,
Rnf113a2, Ccn1, Sppl3, Ndufb7, Keap1, Sult1a1, Slc2a12, Stra6, Zfp619, Klhl29, H2-T22, Trbv12-2, Nudt16l1, Csmd2, Rab3il1, Atp5me, Eif2s3y, Bcl7a, Emc3, Trim12a, Drc4, Fh1, Alyref, Epop, Csnk2a2,
Phkg2, Abcg4, Dgki, Vps36, Luzp1, Gfus, Nrdc, Zscan12, Slc22a29, Syce2, Krtap5-4, Atpaf2, Cdkn2d, Rbm4, Ube2e1, Celf6, Plekhf1, Chtf8, Il3ra, G0s2, Zfyve21, Diaph3, Oaz3, Pik3r1, Grina,
Pax2, Siah1b, Fhod1, Sdhaf3, Defb40, Gm26965, H2-T24, Itga4, Spag6, Tmem204, Garem2, Tmem106c, Senp8, Snhg11, Akap9, Per2, Pianp, Mmadhc, Abcg1, Uso1, Abcb1a, Plekhg5, Rad54l, Slc25a25, Kifc3,
Fxyd5, Smox, Pias2, Vav2, Tril, Gga1, Wdr70, Pde5a, Mterf4, Crybg2, H2ac21, Kif19a, Inf2, Sct, Ripk2, Cyb5r3, Thap7, Lpar6, Lrrc34, Ifitm2, Zzef1, Gpatch1, Lilrb4a, Six5, Mavs,
Atp6v1c2, Rcl1, Nsd1, Lamp1, Arhgef40, Or5p56, Mtnap1, Tbl1xr1, Tpsg1, Elovl6, Cfap69, Inafm1, Arf4, Mrpl37, Ccl25, Mgat5, Psmc3ip, Gm9922, Col5a1, Slc39a4, Ppp1r3d, Acaca, Insl5, Pde1a, BC051142,
Prf1, Ermp1, A930033H14Rik, Timd4, Kmo, Rtp2, Zfp579, Setd1a, Trim59, Rnf11, Washc4, Ablim3, Ntrk1, Lrrc49, Sin3a, Sqor, Zfpm1, St3gal5, Rnf103, Slc25a19, Pitpnm1, Nrep, Rnf168, Lzic, Atp9b,
Gm28042, Or2b11, Memo1, Pex1, Zfp456, Neurod1, Btnl9, Srprb, Kcne3, Chmp4b, Jarid2, Tap2, Tmem176a, Foxred2, Vhl, Defb42, Naa30, Ppcs, Gm12728, Phyh, Pdcd5, Kcnb2, Ndufs2, Spag17, Vrtn,
Cep162, Prc1, Ccdc80, Dcx, Sack1b, Aip, Lhcgr, Fbxw8, Raet1d, Arl11, Opa1, Rtp1, Palm3, Ldb1, Sar1a, Pacrg, Msl2, Neto1, Natd1, Map4k1, Vezf1, Abhd8, Il22, Ptpre, Rogdi,
Ahsa1, Sptlc2, Gpm6a, Pex3, Ptcd2, Bmp8a, Klra5, Dvl3, Eea1, Fbxl21, Acad9, Pgm1, Ankrd52, Adam33, Insyn1, Rnf215, Slc26a3, Ift52, Myh3, Anks1, Thnsl2, Cox5b-ps, Lclat1, Cpxm2, Abt1,
Rnf115, Col1a2, Tmem234, Ctbs, Gimap1, Pheta2, Meis2, Tiam1, Itga9, Arid3b, Zc3h6, Scamp2, Apobec3, Jade3, Trbv13-3, Zfp942, Zfp536, Rnase4, Rttn, Cdc37, Map2k1, Arl4c, Pdhb, Anxa2, Alms1,
Rnf8, Lin28a, Pelo, Trabd, 2200002D01Rik, Ephb6, Mul1, Dennd4b, Sfmbt1, Atp10b, Slc35e3, Timm50, Wasl, Bcl2, Wdr11, Pla2g4b, Cpeb1, Treml2, Defb5, Hadha, Letm1, Hddc3, Trnt1, Capstert, Hykk,
Tnni2, Pld3, Mbd3, Sart1, Marchf2, Tfeb, Plaur, Fmr1, Vwa2, Slc15a5, Arpp21, Cep164, Map4, Pcgf1, Ppara, Gtf2f1, Ell2, Tatdn1, BC048679, Itgb1, Ift25, Gng7, Sil1, Zfp605, Flywch1,
Gm42878, Tipin, Tut7, Lig4, Arhgef4, Mcl1, Rab3gap1, Alyreffm1, Myl9, Tmem98, Rpl13a, Kitl, Slc9d1, Ifit2, Cplane1, Sigmar1, Jhy, S1pr1, Bglap2, Fbln1, Thrb, Csdc2, Mfsd6, Akirin1, Rpgrip1l,
Zfp764l1, Arf1, Rngtt, Haus1, F830016B08Rik, Slc41a3, D16Ertd472e, Traj12, Endou, Mthfsd, Pex7, Sema3e, Haus7, Fam90a1b, Evi2b, Rpn2, Pdgfb, Slc75a1, Clec16a, Clec4f, Tunar, Grip1, Bricd5, Meis1, Hipk2,
Ipo7, Rps6ka2, Camk2b, B3gnt7, Il27, Otub2, Usp39, Sltm, Rnf185, Proser1, Prelid2, Mt2, Klf8, Ccdc24, Cflar, Man1c1, Dguok, Ergic3, Ripk1, Pdia3, Polg2, Comp, Trav13-2, 2410002F23Rik, Clasrp,
Rufy3, Pkdcc, Or2f1, Tgfb1, Kcnc1, Gm20661, Aebp1, Lim2, Sfxn1, Or12j3, Rad51c, Zfp300, Mapt, H2bc9, Sfi1, Nsrp1, Gm14137, Pax4, Lama2, Or2y16, Srd5a2, 2810021J22Rik, Ly6d, Hoxb3, Rps25,
Cdc40, Gm2237, Herpud1, Serpina3g, Rgs16, Casp6, Rrp36, Pramel1, Xpnpep2, Olr1, Usp25, Tmem185b, D17H6S53E, Med8, Dusp10, Tmem229a, Fcnb, Ppp1r12c, Tm2d1, B130006D01Rik, Anxa1, Ebag9, Large2, Zbtb16, Cnn3,
Ttyh2, Cldn24, Top1mt, Rps6ka4, Sergef, Ubxn11, Adora2a, Pskh1, Vegfb, Gtf3c2, Foxc2, Lcp2, B9d2, Tle6, Tnfsf13, Tmed5, Wdr33, Chst11, Sbno1, Ifi204, Slfn2, Slc68a2, Cyp4a31, Fgf20, Card11,
Fzd3, Mkrn2, Aldoart2, Erlin2, Sh2d3c, Ehd4, Map3k1, Cracr2b, 8030441M13Rik, Faap24, Pcdh9, Rnf130, Hax1, Cyp11a1, Cxcl17, Acer3, Cgas, Ccdc61, Pald1, Mx2, Yju2b, Polr3g, Adam9, Tada3, Fkbp9,
Bbx, Anp32e, Fdps, Otud3, Thsd7a, Nvl, Rab11b, Tspan17, Cdkn1a, Zscan22, Oasl1, Prrc1, Zfp882, Fyn, Gigyf2, Tmem138, Ank2, Zc3h10, Krt19, Spef1, Sh3glb1, Pgap3, Dusp9, Dnaja3, Dync2li1,
Plekha4, Abtb2, Rpl21, Ccn4, Myorg, Vdr, Gimap9, Exo1, Btbd7, Sec14l2, Dus3l, Fmo4, Tenm3, Ifi205, Smoc2, Tmem183a, Cel, Cenpk, Fsd1, Micu3, Samm50, Mrps11, Gtf3c3, Otud1, Zbtb12,
Tmem128, Foxj2, Timp2, Serpina3f, Bloc1s1, Mt1, Srrm1, Gm10644, Sema7a, Haus2, Ran, Tubg1, Slc39a12, Desi1, Myo1d, Msr1, Pfkp, Snx3, Rdh13, Zbtb41, Mctp2, Sgsh, Nupr1, Slc44a2, Iars2,
Zfp790, Colec11, Slc25a23, Polr1g, Gm11020, Utp11, Yipf5, Ostf1, Ap2a2, Ppp1r3e, Mon2, Ier3, Gpkow, Ttll4, Pgm3, Gm1527, Mustn1, Nudc, Tnfrsf18, Ivd, Slc39a7, Twnk, Asxl2, Jazf1, Accs,
Slc25a32, Zfp568, Acap1, Tnfaip2, Nbea, Or10g1, Ndufs7, Crebrf, Atf7, Slc13a4, Ttl, Tnp1, Erich6, Cd79b, Cxcl2, Prn, Cdkn1c, Wdfy4, Ccdc162, Neu1, Zfp989, Myadm, Atp6v0e2, Ern1, Nrg2,
Atp7b, Tbx15, Lrrc20, Higd1c, Tpx2, Or2at4, Gm5134, Ttc1, Pikfyve, Mgl2, Zfp423, Ppp1r16b, Hs3st2, Ppp2r2b, Phf23, Slc22a12, Rnls, Snx27, Traj26, Gm28374, Pomt2, Krtcap2, Mfap3l, Vit, Fcho1,
Tcte2, Pogk, Chrne, Tmprss7, Xxylt1, Khdrbs3, Sav1, Cenpb, Unc13d, Traj24, Efna4, Pced1a, Aptx, Ndufv3, Tsr3, Sugp1, Adgrf3, Tshb, Nptx2, Vps18, Frmd4b, Shank3, Siglec1, Gpx7, Gm10113,
Sdc1, Wdr41, Paqr4, Spata31d1d, Gprasp1, Iqcc, Dnajc25, Nle1, Dpysl2, Tnfaip1, Rab40b, Crtc1, Commd4, Ferry3, Cdc42, Gadd45a, Tysnd1, Kdm7a, Mad2l1bp, Selenok, Slitrk1, Trdc, Trpm5, Dram2, Shkbp1,
Tubb5, Axl, Kcng4, Snta1, Tnfrsf10b, Klhl42, Ndufs4, Mindy2, Gykl1, Mesd, A330070K13Rik, Lrrc7, Chtf18, Commd7, Qtman, Muc20, Sema3f, Gna15, Nup214, Smo, St8sia3, Clpsl2, Chek2, Prkcd, Slc4a1,
Rnaseh1, Il18rap, Srsf5, Pole2, Flot1, Ceacam20, Bdh2, Gprc5b, Scn1a, Gm3086, Slc30a3, Specc1l, Ube2b, Lrp1b, Zfp12, Tmem216, Cfc1, Igll1, Mtres1, Scrn1, Cd274, Peg10, Pigk, Lactb2, Ddx23,
Mrpl55, Gp2, Echdc3, Fkbp4, Shf, Cntrob, Yy1, Ms4a5, Rapgef1, Man1a, Plppr2, Sfrp1, Atrx, Tmem121b, Cenpv, Kdg4, Tyrobp, Cabp5, Dmtn, Nr2f1, Sp4, Plvap, Fam151b, Rbpms2, Col6a6,
Hsd3b1, Ddx59, Slc10a4, Zfp658, Knl1, Terf1, Prps2, Ier2, 4930579F01Rik, Abi3, Myo18b, 1810024B03Rik, E130116L18Rik, Fcgbp, Slfn4, Gatc, Zfyve27, Cyp2f2, Man2a2, Brap, Tatdn2, Dimt1, Sh3bp1, Mrpl16, Isx,
Wnt16, Supt6, Ccdc25, Ppp1r2, Sprr4, Lgalsl, Xpot, Usp3, Epdr1, Slc35d1, Shank2, Il17f, Ptk2, Lenep, Ccdc70, Cfap299, Arpc1b, Secisbp2l, Ccdc77, Rpl27a, Hoxa9, Taf7l, Kcnip3, Tdp2, Rpl28,
Nkx2-1, Apobec4, Zfp612, Fem1a, Lyrm2, Prkx, Spaca7, Riox1, Clec2m, Bmp8b, Cblc, Ldha, Rpl27, Vwa1, Zfp971, Rapsn, Arfgef1, Zfand6, Crebzf, Pgd, Shmt2, Zdhhc14, Lrrc8d, Mdp1, Ppm1h,
Pcdhga1, Nup43, Htr1d, Trdmt1, Vldlr, Unc5a, Usp40, Ndufs6, Chrnb2, Kyat1, Hspb9, Naa15, Sema3g, Tnn, Scamp3, Zfp113, Bbs1, Exoc3l, Cdc14a, Hhatl, Lmo1, Sack1c, Igkv3-9, Cbx1, Hspa1a,
Gnb3, Hacl1, Isyna1, Csrnp2, Lepr, Higd1a, BC051665, Qrich2, Tpt1, Mrm3, Ago4, Ppp6r1, Pex13, Polr3a, Txnl1, Frg2f1, Ugt1a6b, Zfp60, Npcd, Mgst3, Cryz, S100a6, Cox18, Dppa1, Eif4b,
Cep170b, Zfp719, Dok1, Pgrmc2, Nkx2-5, Hyal3, Trf, Dnah2, Cd44, Cartpt, Napb, Tbc1d10a, Ikzf5, Ppil4, Lgals1, Hcls1, Artn, Dhps, Zfp709, Rexo4, Prm3, Hbp1, Snapc1, Plekha3, Tada2b,
Gcnt1, Dnaaf10, Cmya5, Rusc2, Calm2, Scel, Tet2, Ahdc1, Cct2, Zmynd11, Msmp, Slc7a14, Lrrc57, Onecut3, Ldhc, Cimip4, Tmod4, Kifc1, Slc35g2, Mrps16, Lat2, Atxn7l3, Clip3, Gpr141, Shbg,
Gmppa, Dscc1, Ackr1, Clec2l, Tmem256, Dglucy, Ms4a6b, Gnptg, Zfp940, Lrrn2, Fto, Ldb2, Ticam2, Ccin, Nphs1, Zfp318, Pnp, Cul4a, Mcfd2, Rbpjl, Spock3, Pex19, Map3k10, Inka1, Atp2a2,
Wdr90, Gp1bb, Ppip5k1, Crmp1, Tbr1, Spag9, Serac1, Fubp3, Lrrc41, Jak1, Ntan1, Apol6, Nyap2, Wfdc10, Fsbp, Nhsl1, Lypd1, Dcn, Cep78, Zfp951, Mmp12, Slc44a4, Adgrb2, Plxnc1, P2rx5,
Cse1l, Klhl33, Izumo1, Tmem191, Alg14, Scd3, Dtwd1, Cst11, Mark2, Rnf31, Psmd8, Garin1a, Hsdl2, Ppp1r36dn, Brms1, Prr15, Gm9945, Rab27b, Nckap5, Mrpl48, Myo15a, Plppr3, Trim55, Ribc1, Zbtb34,
Pdk3, Cpne6, Csta1, Tha1, Zbtb5, Stk4, Fdxacb1, Coro1b, Zbtb40, Ssh1, Lrp2bp, Cd22, Foxj3, Mecp2, Cul1, Psma3, Ighv6-7, Polk, Msantd1, Ptp4a2, Ncoa4, Nhlh1, Jagn1, Cnih2, Septin7,
Epm2aip1, Txnip, Mdh2, Txnl4a, Pdp2, Zfp120, Ppp1r9a, Zbtb24, Ppip5k2, Tlr7, Dbx1, Kctd8, Tubb3, Ttc23l, Rtl8b, Rpain, Bcs1l, Slc39a13, Akr1c14, Vsig1, Caprin1, Lgals3, Or5b95, Scrib, Add1,
Kmt2a, Abhd6, Surf1, 9830107B12Rik, Gba1, Kcnt2, Rhbdd3, Trim11, Ntn4, Ccdc124, Gm6525, Syne2, Coa7, Tas1r2, Mrpl11, Akap11, Etv5, Cldn7, Ift56, Oas2, Me1, Kcnq1, Tmem125, Usb1, Acot13,
Tmem165, Samhd1, Chn2, Hhla1, Dync1li1, Mrps18a, Micu1, Nabp2, Plxnb3, Rnaseh2b, Dnajc22, Elovl4, Htra2, Elovl3, Higd2a, Slc45a4, Rfx8, Rpl7a, Sbk2, Kif26a, Nmd3, Fkrp, Vtn, Tmem175, Scx,
Bud23, Armc7, Bcl2l1, Pm20d2, Elapor2, Cd83, Sgcz, Rps15, Mipol1, Cdin1, Gabpb2, Igsf3, Pik3ip1, Nap1l5, Magea9, Abcb1b, Tcl1b1, Cabp1, Plxdc2, Gm21886, Vipas39, Slc8b1, Prrc2a, Dph2, Numbl,
Tmem132c, Araf, Wfdc15a, Dyrk1b, Cpm, Spink10, Nps, Tnfrsf26, Spata4, Col8a1, Pid1, Smarca1, Pop1, Or10ak11, Ramp2, Fras1, Pde4b, Psmd3, Gcnt7, Rest, Fam110d, Ube2d3, Rbm44, Agrn, Rhbdl3,
Pi4kb, Chmp2a, Rasgrf2, Pla2g3, Utp23, Sln, Oxct2b, Clic1, Tulp2, Mical1, Nmi, Lrrc14, Spcs2, Mrps12, Aldh16a1, Polr1c, Sall2, Hadhb, Sptbn4, Btbd8, Ext2, Dut, Papola, Kansl3, Calb1,
Bloc1s3, Manbal, Gm15217, Nlrp10, Rdh16f1, C1qtnf3, Arl10, Cpt1a, Klhl6, Septin6, Slc33a1, Gm9821, Sgcd, Or9i2, Trim37, Cfap44, Ankrd28, Tcp10c, E2f1, Rdx, Gsto2, Fat2, Asb14, Prame62, Amh,
Gm12258, Zfp212, Hoxd3, Eepd1, Gpatch2, Ctdsp2, Gabrr3, Cfap73, Hspb8, Ablim1, Orm1, Cbfa2t2, Helz, Spata20, Cnga4, Eif3c, Slc29a2, Nbeal1, Cdhr2, G2e3, Top2a, Mei1, Duxf4, Jmjd6, Ppp1r3c,
Hopx, Gphn, Mtmr4, Cab39, Senp3, Pramel17, Plppr1, Pelp1, Zc2hc1a, Ptpn3, Kcnn4, Greb1l, Slc25a4, Spty2d1, Map3k11, Kank4, Asgr1, Sqstm1, Agtr1b, Exoc6b, Ccnd3, H2aj, Celsr1, Or5w19, Nbeal2,
Arhgef9, Coch, Prss1l, Stkld1, Tbc1d32, Tax1bp1, Mmab, Rnf7, Chsy3, Ramac, Idh2, Mboat7, Cxcl13, Prss27, Gm12253, Alg3, Usp30, Ttn, Tmppe, Syt7, Cdc42bpb, Rgl1, Rit1, Gars1, Pcolce2,
Aldoc, Arhgap12, Clrn1, Brat1, Smg7, Fam3a, Rbmxl1, Pip5k1a, Fam240a, Gca, Prelid3a, Nradd, Npc1l1, Fam216a, Stard10, Fem1b, Rbp2, Plekhh2, Lmf1, Traj48, Gbp2, Galnt1, Yju2, Ddx6, Prom1,
Msn, Rab29, Pcdh12, Cdk9, Spaca6, Pter, Cmtm4, Ccdc163, Ggnbp1, Zfp248, Myocd, Stap2, P2ry10b, Cstb, Map1s, Unc79, Hjurp, Tgfb2, Ccdc87, Tmf1, Amer2, Slc9a1, Wdr82, Rbx1, Dnajc11,
Or1j1, Trappc6b, Slc19a1, Cluh, Ppp1r36, Gm10306, Rrp9, Actb, Marchf1, Usp6nl, Zfp747, Zdhhc3, Fbn1, Stx17, Kcnab3, Fndc4, Cd151, Ptpn6, Ttc16, Spop, Mcm7, Exoc3l2, Gm42669, Aqp8, Nfe2l2,
Spaca3, Serpinb9b, Mnat1, Mbnl3, Mark3, Agpat3, Ro60, Cdc5l, Supv3l1, Nags, Mob2, Ankrd48, Sirt5, Dhfr, Snx30, H2-DMb2, Zbtb26, Tasor2, Spryd4, Ccdc184, Uevld, Mzt1, Antxrl, Atl3, Tfb1m,
Hmces, Il33, Id1, Zfp286, Sparc, Sla2, Hspe1, Sgms1, Robo2, Hmx1, Zfp574, Ccdc106, Adh7, Vps4a, Slx4ip, Sdr42e1, Sf3a1, Vps50, Mcoln2, Aoah, Rab5b, Rtn4ip1, Serf1, Slc68a1, Gmnc,
Rps6ka1, Mettl21a, Tbxa2r, Tm2d3, Dnah7a, Tmem37, Dmac2, Actrt2, Sypl2, Zbtb17, Igf2, Ehf, Agxt, Or2z9, Clstn1, Baz2b, Tmed10, Fancc, Mroh1, Acad12, Hnrnph3, Rangrf, Aoc1, Gm21981, Tcaf1,
Crybb2, Cbfb, Limd1, Med26, Lgals9, Fkbp10, Hycc2, Hpcal1, Zfand1, Sh3bp5, Cpox, Dolk, Plekhm2, Zfp414, Guf1, Trafd1, Nup205, Trpm7, Atp6v0a2, Osgep, Arhgap39, Abcc10, Gstt4, Foxo4, Wdr86,
Myh8, Ppm1d, Dnaaf6, Fam53a, Ms4a15, Ache, Elp2, Rbl2, Phrf1, Zfp879, Cdca3, Mis18a, Bag3, F2rl3, Ggh, Sec22b, Ddx10, Gatm, Egr3, Aig1, Arfgap3, Aph1b, Tstd1, Zc3h8, Noc3l,
Ndufa13, Smim45, Tsc22d2, Mylip, Tnr, Marveld3, Ccl17, Hsd17b10, Robo3, Galntl5, Osbpl11, Ak8, Ccl9, Gda, Rpl29, Cort, Erbb3, Ipo13, Vamp2, Mtx3, Fam53b, Creb1, Chmp7, Sntg2, C1qc,
Alox15, Klhl20, Ankrd13b, Tmem213, Gins3, Vmn1r229, Dnaaf1, Gm5627, Zfp407, Tle3, Poc5, Pld1, Slco3a1, Apol8, Krt77, Abhd10, Gm10719, Plxna1, Slc60a1, Lsm12, Neurod2, Prkd3, Cstf1, Gjb3, Pla2g4e,
Rrp8, Hdac7, Fez2, Bbox1, Zfp995, Polm, Eif3h, Sox13, Ccer2, Mid1, Znhit6, Ccdc188, Pdzd7, Plpp7, Aplp2, Gng4, Kcnv2, Hnrnpm, Rhof, Supt4a, Pdpr, Map3k2, Tfr2, Cep57, Or8b4,
Crx, Rftn2, Bend5, Grm3, Or5ak24, Cts8, Cth, Nup35, Zfp810, Doc2a, Snapin, Elane, Colgalt1, Cacnb1, Pip4k2c, Snrnp70, Hikeshi, Shisa7, Nfkbil1, Pom121l2, Slc5a4a, Neu3, Wdr93, Sesn2, Slc17a9
